Kallmann syndrome, type 3, recessive
Homo sapiens, DisGeNET, all sources

UMLS: C2930927
Class: Disease or Syndrome

Score 0.3 or more (6):
- FGF8 (fibroblast growth factor 8)
- FGFR1 (fibroblast growth factor receptor 1)
- ANOS1 (anosmin 1)
- CHD7 (chromodomain helicase DNA binding protein 7)
- PROK2 (prokineticin 2)
- PROKR2 (prokineticin receptor 2)
